Organism: Mus musculus
Source: miEAA, KEGG mature

microRNAs (60):
mmu-miR-466g, mmu-miR-706, mmu-miR-434-3p, mmu-miR-329-3p, mmu-miR-223-3p, mmu-miR-3082-5p, mmu-miR-3075-5p, mmu-miR-9-5p, mmu-miR-1199-5p, mmu-miR-129-5p, mmu-miR-541-5p, mmu-miR-340-5p, mmu-miR-1896, mmu-miR-339-5p, mmu-miR-453, mmu-miR-3087-3p, mmu-miR-3971, mmu-miR-10a-5p, mmu-miR-15a-5p, mmu-miR-24-3p, mmu-miR-378a-3p, mmu-miR-1954, mmu-miR-129-1-3p, mmu-miR-127-3p, mmu-miR-5135,
mmu-miR-17-5p, mmu-miR-2136, mmu-miR-759, mmu-miR-804, mmu-miR-3470b, mmu-miR-149-5p, mmu-miR-1195, mmu-miR-669e-5p, mmu-miR-3085-3p, mmu-miR-298-5p, mmu-miR-362-3p, mmu-miR-3064-5p, mmu-miR-7b-5p, mmu-miR-717, mmu-miR-709, mmu-miR-546, mmu-miR-5106, mmu-miR-674-5p, mmu-miR-876-5p, mmu-miR-346-5p, mmu-miR-363-5p, mmu-miR-350-3p, mmu-miR-7a-5p, mmu-miR-452-3p, mmu-miR-665-3p,
mmu-miR-3066-5p, mmu-miR-129-2-3p, mmu-miR-3473d, mmu-miR-3097-3p, mmu-miR-10b-5p, mmu-miR-5046, mmu-miR-760-5p, mmu-miR-3089-5p, mmu-miR-431-5p, mmu-miR-694

microRNA set: RNA polymerase
